Cell type: Naive CD4+ T cell, Spleen, Colon Cancer
Species: Mus musculus
Database: CellMarker 2.0
Cell Ontology: CL:0000895
Papers: Conditional Deletion of Pdcd1 Identifies the Cell-Intrinsic Action of PD-1 on Functional CD8 T Cell Subsets for Antitumor Efficacy. Frontiers in immunology 2021 (PMID 34912335)
Tissue: Spleen
Condition: Colon Cancer

Marker genes (1):
- Cd4 (CD4 antigen): experiment (PMID 34912335)
